lower jaw molar (part 2 of 2)
Mus musculus, Alliance of Genome Resources curated wild-type expression

Identifier: EMAPA:17921
Parent terms: is a molar; part of lower jaw tooth
Child terms with annotated genes: lower jaw molar epithelium (194); lower jaw molar mesenchyme (158); lower jaw molar dental follicle (25); lower jaw 1st molar (55); lower jaw 2nd molar (5)
Aspect: anatomical structure

Genes expressed here, continued:
- Enpp1 (ectonucleotide pyrophosphatase/phosphodiesterase 1): (TS23, RNA in situ) PMID:21267068
- Isg20l2: (TS23, RNA in situ) PMID:21267068
- Olfm1: (TS23, RNA in situ) PMID:21267068
- Phf14 (PHD finger protein 14): (TS23, RNA in situ) PMID:21267068
- Cyp1b1: (TS22, RT-PCR) PMID:23531410
- Slc2a1: (TS27, RT-PCR) PMID:19320717; (TS25, RT-PCR) PMID:19320717; 1 more
- Scd3: (TS23, RNA in situ) PMID:21267068
- Nefh: (TS28, immunohistochemistry) PMID:30793310
- Ermp1: (TS23, RNA in situ) PMID:21267068
- Cyp51: (TS23, RNA in situ) PMID:21267068
- Pfkp: (TS23, RNA in situ) PMID:21267068
- Slc39a4: (TS23, RNA in situ) PMID:21267068
- Prrx2 (paired related homeobox 2): (TS23, RNA in situ) PMID:21267068
- Txnl4a: (TS23, RNA in situ) PMID:21267068
- Jup: (TS23, RNA in situ) PMID:21267068
- D630045J12Rik: (TS23, RNA in situ) PMID:21267068
- Zfp703: (TS23, RNA in situ) PMID:21267068
- Tmem254: (TS23, RNA in situ) PMID:21267068
- Paral1: (TS23, RNA in situ) PMID:21267068
- Bmi1: (TS23, RNA in situ) PMID:21267068
- Ptch1: (TS23, RNA in situ) PMID:34353359; (TS21, RNA in situ) PMID:9655803; 1 more
- Jmjd6: (TS23, RNA in situ) PMID:21267068
- Pitx1: (TS23, RNA in situ) PMID:21267068
- Pde9a: (TS23, RNA in situ) PMID:21267068
- Tes: (TS23, RNA in situ) PMID:21267068
- Tmem9: (TS23, RNA in situ) PMID:21267068
- Strap: (TS23, RNA in situ) PMID:21267068
- Mybbp1a: (TS23, RNA in situ) PMID:21267068
- Eloc: (TS23, RNA in situ) PMID:21267068
- 4930555G01Rik: (TS23, RNA in situ) PMID:21267068
- Socs6 (suppressor of cytokine signaling 6): (TS23, RNA in situ) PMID:21267068
- 2900026A02Rik: (TS23, RNA in situ) PMID:21267068
- Vcan: (TS22, RT-PCR) PMID:32220631
- Ca12: (TS23, RNA in situ) PMID:21267068
- Jag2: (TS23, RNA in situ) PMID:21267068
- Adgrg1: (TS23, RNA in situ) PMID:21267068
- Epcam: (TS23, RNA in situ) PMID:21267068
- Fgd1: (TS23, RNA in situ) PMID:21267068
- Irf6: (TS23, RNA in situ) PMID:21267068
- Tgfbr3: (TS22, RT-PCR) PMID:32220631
- Aatf: (TS23, RNA in situ) PMID:21267068
- Tfap2b (transcription factor AP-2 beta): (TS23, RNA in situ) PMID:21267068
- Slc66a3: (TS23, RNA in situ) PMID:21267068
- Pds5a (PDS5 cohesin associated factor A): (TS23, RNA in situ) PMID:21267068
- Enam: (TS27, RT-PCR) PMID:19320717; (TS28, RT-PCR) PMID:19320717; 2 more
- Msmo1: (TS23, RNA in situ) PMID:21267068
- Zfp664: (TS23, RNA in situ) PMID:21267068
- Anxa5: (TS27, RT-PCR) PMID:19320717; (TS25, RT-PCR) PMID:19320717
- Runx1: (TS23, RNA in situ) PMID:21267068; (TS27, RNA in situ) PMID:14516670
- Pitrm1: (TS23, RNA in situ) PMID:21267068
- Ccna1: (TS25, immunohistochemistry) PMID:9074935; (TS27, immunohistochemistry) PMID:9074935
- Plekhg3: (TS23, RNA in situ) PMID:21267068
- Me3: (TS23, RNA in situ) PMID:21267068
- Nav1: (TS23, RNA in situ) PMID:21267068
- Cbx1: (TS23, RNA in situ) PMID:21267068
- Sdc3: (TS22, RT-PCR) PMID:32220631
- Lpin1: (TS23, RNA in situ) PMID:21267068
- Krt18: (TS23, RNA in situ) PMID:21267068
- Nip7: (TS23, RNA in situ) PMID:21267068
- Dll1: (TS22, RT-PCR) PMID:23531410
- Shb: (TS23, RNA in situ) PMID:21267068
- P4ha2: (TS23, RNA in situ) PMID:21267068
- Diaph3 (diaphanous related formin 3): (TS23, RNA in situ) PMID:21267068
- Gapdh: (TS21, RNA in situ) PMID:18228199; (TS22, RNA in situ) PMID:18228199
- C1qtnf3: (TS23, RNA in situ) PMID:21267068
- Rarb: (TS23, RNA in situ) PMID:21267068
- Dis3l2: (TS23, RNA in situ) PMID:21267068
- Melk: (TS23, RNA in situ) PMID:21267068
- Opa3: (TS22, RNA in situ) PMID:27106103
- Rps27l: (TS23, RNA in situ) PMID:21267068
- Tonsl: (TS23, RNA in situ) PMID:21267068
- Krt19: (TS23, RNA in situ) PMID:21267068
- Get3: (TS23, RNA in situ) PMID:21267068
- Fdps: (TS23, RNA in situ) PMID:21267068
- Krt4 (keratin 4): (TS23, RNA in situ) PMID:21267068
- Hes1: (TS23, RNA in situ) PMID:21267068
- Sfrp1: (TS22, RT-PCR) PMID:23531410
- Prr5l: (TS23, RNA in situ) PMID:21267068
- Uqcrh (ubiquinol-cytochrome c reductase hinge protein): (TS23, RNA in situ) PMID:21267068
- Shh: (TS27, RT-PCR) PMID:19320717; (TS25, RT-PCR) PMID:19320717; 11 more
- Ccz1: (TS23, RNA in situ) PMID:21267068
- Calb1: (TS26, RT-PCR) PMID:19320717; (TS27, RT-PCR) PMID:19320717; 3 more
- Igfbp1: (TS25, RT-PCR) PMID:15721138; (TS26, RT-PCR) PMID:15721138; 2 more
- Scube3: (TS21, knock-in reporter) PMID:20957652
- Gpc3: (TS22, RT-PCR) PMID:32220631
- Ung: (TS23, RNA in situ) PMID:21267068
- Trip13: (TS23, RNA in situ) PMID:21267068
- Snx5: (TS23, RNA in situ) PMID:21267068
- Ak2: (TS23, RNA in situ) PMID:21267068
- Ier5l: (TS23, RNA in situ) PMID:21267068
- Itga8: (TS22, RT-PCR) PMID:23531410
- Slc34a2: (TS23, RT-PCR) PMID:28892649; (TS25, RT-PCR) PMID:28892649; 5 more
- Prss12 (serine protease 12 neurotrypsin (motopsin)): (TS23, RNA in situ) PMID:21267068
- Bmp4: (TS26, western) PMID:14688221; (TS24, RNA in situ) PMID:30980961; 9 more
- Sgms2: (TS23, RNA in situ) PMID:21267068
- Ist1: (TS23, RNA in situ) PMID:21267068
- Hdgf (heparin binding growth factor): (TS23, RNA in situ) PMID:21267068
- Slc35f2: (TS23, RNA in situ) PMID:21267068
- Timp3 (tissue inhibitor of metalloproteinase 3): (TS23, RNA in situ) PMID:21267068
- Chaf1b: (TS23, RNA in situ) PMID:21267068
- Cxcr4: (TS23, RNA in situ) PMID:21267068
- Eif3i: (TS28, immunohistochemistry) PMID:22260994
- Tbx1: (TS27, knock-in reporter) PMID:20816801; (TS23, RNA in situ) PMID:21267068
- Cacna1e: (TS27, RT-PCR) PMID:19320717; (TS25, RT-PCR) PMID:19320717; 2 more
- Tcaf2: (TS23, RNA in situ) PMID:21267068
- Krt14: (TS23, RNA in situ) PMID:21267068
- Tead1: (TS25, RT-PCR) PMID:33984529; (TS24, RT-PCR) PMID:33984529; 2 more
- Unc13c: (TS23, RNA in situ) PMID:21267068
- Esm1: (TS22, RT-PCR) PMID:32220631
- Bambi (BMP and activin membrane-bound inhibitor): (TS23, RNA in situ) PMID:21267068
- Pithd1: (TS23, RNA in situ) PMID:21267068
- Lss: (TS23, RNA in situ) PMID:21267068
- Ext1: (TS23, RNA in situ) PMID:21267068
- Gli1: (TS23, RNA in situ) PMID:34353359; (TS21, RNA in situ) PMID:9655803; 2 more
- Gmnn: (TS23, RNA in situ) PMID:21267068
- Noc4l: (TS23, RNA in situ) PMID:21267068
- Erbb2: (TS23, RNA in situ) PMID:21267068
- Lrrc8d: (TS23, RNA in situ) PMID:21267068
- S1pr2: (TS23, RNA in situ) PMID:21267068
- Cacybp: (TS23, RNA in situ) PMID:21267068
- Neo1: (TS26, RNA in situ) PMID:9441666
- P3h1: (TS22, RT-PCR) PMID:32220631
- Epyc: (TS22, RT-PCR) PMID:32220631
- Irx2: (TS23, RNA in situ) PMID:21267068; (TS21, RNA in situ) PMID:11520674
- Adamtsl3: (TS22, RT-PCR) PMID:23531410
- Tex19.1: (TS23, RNA in situ) PMID:21267068
- Smc2: (TS23, RNA in situ) PMID:21267068
- Hs6st1: (TS23, RNA in situ) PMID:21267068
- Furin: (TS23, RNA in situ) PMID:21267068
- Rnf43: (TS23, RNA in situ) PMID:21267068
- S100a9: (TS23, RNA in situ) PMID:21267068
- Sdc1: (TS22, RT-PCR) PMID:32220631
- Dtymk: (TS23, RNA in situ) PMID:21267068
- Cep170b: (TS23, RNA in situ) PMID:21267068
- Schip1: (TS23, RNA in situ) PMID:21267068
- Tcim (transcriptional and immune response regulator): (TS23, RNA in situ) PMID:21267068
- Lin28a: (TS26, western) PMID:28683410; (TS21, western) PMID:28683410; 5 more
- Pdgfb: (TS27, immunohistochemistry) PMID:8901196
- Cdkn1a (cyclin dependent kinase inhibitor 1A): (TS24, immunohistochemistry) PMID:30089653; (TS27, RNA in situ) PMID:12591596; 3 more
- Eif2s1: (TS23, RNA in situ) PMID:21267068
- Nectin4: (TS23, RNA in situ) PMID:21267068
- Lamc2: (TS27, RT-PCR) PMID:19320717; (TS23, RNA in situ) PMID:21267068; 1 more
- Robo1: (TS23, RNA in situ) PMID:21267068
- Inhba: (TS23, RNA in situ) PMID:21267068
- Lamp5: (TS23, RNA in situ) PMID:21267068
- Fastkd5: (TS23, RNA in situ) PMID:21267068
- Plch2 (phospholipase C, eta 2): (TS23, RNA in situ) PMID:21267068
- Fgf12: (TS22, RT-PCR) PMID:23531410
- Bub1: (TS23, RNA in situ) PMID:21267068
- Pabpc6: (TS23, RNA in situ) PMID:21267068
- Il16: (TS23, RNA in situ) PMID:21267068
- Tpr (translocated promoter region, nuclear basket protein): (TS23, RNA in situ) PMID:21267068
- Kif13a: (TS23, RNA in situ) PMID:21267068
- Mllt3: (TS23, RNA in situ) PMID:21267068
- Vegfa: (TS27, RNA in situ) PMID:30793310; (TS23, RNA in situ) PMID:30793310; 5 more
- Tac1: (TS21, RT-PCR) PMID:7545574; (TS23, RT-PCR) PMID:7545574; 1 more
- Tnfrsf12a: (TS23, RNA in situ) PMID:21267068
- Gna11: (TS27, RT-PCR) PMID:19320717; (TS25, RT-PCR) PMID:19320717
- Gm6676: (TS23, RNA in situ) PMID:21267068
- Usp53: (TS23, RNA in situ) PMID:21267068
- Slc2a13: (TS23, RNA in situ) PMID:21267068
- Fubp3: (TS23, RNA in situ) PMID:21267068
- Uchl1 (ubiquitin carboxy-terminal hydrolase L1): (TS28, immunohistochemistry) PMID:15604101
- Parvb: (TS23, RNA in situ) PMID:21267068
- Ppil1 (peptidylprolyl isomerase (cyclophilin)-like 1): (TS23, RNA in situ) PMID:21267068
- Mafg: (TS23, RNA in situ) PMID:21267068
- Olfml3: (TS23, RNA in situ) PMID:21267068
- Ifitm7: (TS23, RNA in situ) PMID:21267068
- Cacna1g: (TS27, RT-PCR) PMID:19320717; (TS28, RT-PCR) PMID:19320717; 2 more
- Psme3ip1: (TS23, RNA in situ) PMID:21267068
- Taco1: (TS23, RNA in situ) PMID:21267068
- Tgif2: (TS23, RNA in situ) PMID:21267068
- Pfkl: (TS23, RNA in situ) PMID:21267068
- Phlda1: (TS23, RNA in situ) PMID:21267068
- Efnb2 (ephrin B2): (TS23, RNA in situ) PMID:21267068
- Acly: (TS23, RNA in situ) PMID:21267068
- Irx5: (TS21, RNA in situ) PMID:11520674
- Serpinb5 (serine (or cysteine) peptidase inhibitor, clade B, member 5): (TS23, RNA in situ) PMID:21267068
- Zfp354c: (TS24, immunohistochemistry) PMID:12070276; (TS28, immunohistochemistry) PMID:12070276
- Col24a1: (TS24, RNA in situ) PMID:12874293
- Slc35g2: (TS23, RNA in situ) PMID:21267068
- Chst2: (TS23, RNA in situ) PMID:21267068
- Inip: (TS23, RNA in situ) PMID:21267068
- Timm8b: (TS23, RNA in situ) PMID:21267068
- Vangl2: (TS23, RNA in situ) PMID:21267068
- Tgfbr2: (TS26, RNA in situ) PMID:17449229
- Slc39a10: (TS23, RNA in situ) PMID:21267068
- Lurap1l: (TS23, RNA in situ) PMID:21267068
- Srd5a1: (TS23, RNA in situ) PMID:21267068
- Cpap: (TS23, RNA in situ) PMID:21267068
- Ca2: (TS23, RNA in situ) PMID:21267068
- Uhrf1: (TS23, RNA in situ) PMID:21267068
- Amd1: (TS23, RNA in situ) PMID:21267068
- Dmd: (TS23, RNA in situ) PMID:21267068
- Enpp2: (TS23, RNA in situ) PMID:21267068
- Rcc2: (TS23, RNA in situ) PMID:21267068
- Alox12e: (TS23, RNA in situ) PMID:21267068
- Fgfr4: (TS22, RT-PCR) PMID:23531410
- Ctnnb1: (TS23, immunohistochemistry) PMID:9615388; (TS21, immunohistochemistry) PMID:27015268; 4 more
- Gpc2: (TS22, RT-PCR) PMID:32220631
- Litaf: (TS23, RNA in situ) PMID:21267068
- Gpc6: (TS22, RT-PCR) PMID:32220631
- Col1a1: (TS23, RT-PCR) PMID:8026631; (TS22, RT-PCR) PMID:8026631; 2 more
- Idi1: (TS23, RNA in situ) PMID:21267068
- Txnrd1: (TS23, RNA in situ) PMID:21267068
- Uchl5: (TS23, RNA in situ) PMID:21267068
- Pcdha7 (protocadherin alpha 7): (TS23, RNA in situ) PMID:21267068
- Igf1r: (TS26, RT-PCR) PMID:15721138; (TS23, RT-PCR) PMID:15721138; 2 more
- Htra1: (TS23, RNA in situ) PMID:21267068
- Acot7: (TS23, RNA in situ) PMID:21267068
- Sms: (TS23, RNA in situ) PMID:21267068
- Cldn3: (TS21, RNA in situ) PMID:17075866
- Pwwp3a: (TS23, RNA in situ) PMID:21267068
- Psma1: (TS23, RNA in situ) PMID:21267068
- Slit1: (TS28, RNA in situ) PMID:12591596; (TS27, RNA in situ) PMID:12591596
- Cycs: (TS23, RNA in situ) PMID:21267068
- Ckap5: (TS23, RNA in situ) PMID:21267068
- Mtnr1b: (TS27, RT-PCR) PMID:27494172; (TS28, RT-PCR) PMID:27494172
- Dock7: (TS23, RNA in situ) PMID:21267068
- Slc39a1: (TS28, RNA in situ) PMID:10610721
- Hap1 (huntingtin-associated protein 1): (TS23, RNA in situ) PMID:21267068
- Fiz1: (TS23, RNA in situ) PMID:21267068
- Med14 (mediator complex subunit 14): (TS23, RNA in situ) PMID:21267068
- Nutf2: (TS23, RNA in situ) PMID:21267068
- Glb1l2: (TS23, RNA in situ) PMID:21267068
- D16Ertd472e: (TS23, RNA in situ) PMID:21267068
- Tcf25: (TS23, RNA in situ) PMID:21267068
- Hes6: (TS23, RNA in situ) PMID:21267068
- Amd2: (TS23, RNA in situ) PMID:21267068
- Mtcl1: (TS23, RNA in situ) PMID:21267068
- Mir17: (TS27, RT-PCR) PMID:21660949; (TS23, RT-PCR) PMID:21660949; 1 more
- Ppl: (TS23, RNA in situ) PMID:21267068
- Alpl: (TS27, RT-PCR) PMID:36963497; (TS24, RT-PCR) PMID:36963497; 6 more
- Nacc2: (TS23, RNA in situ) PMID:21267068
- Bcor: (TS23, RNA in situ) PMID:21267068
- Dlx3: (TS27, RNA in situ) PMID:11180832; (TS23, RNA in situ) PMID:21267068
- BC016548: (TS23, RNA in situ) PMID:21267068
- Grb7: (TS23, RNA in situ) PMID:21267068
- Epha7: (TS23, RNA in situ) PMID:21267068
- Sp6: (TS26, RNA in situ) PMID:14551215; (TS21, RNA in situ) PMID:14551215; 1 more
- Krt80: (TS23, RNA in situ) PMID:21267068
- Rrs1: (TS23, RNA in situ) PMID:21267068
- Ctnna2: (TS23, RNA in situ) PMID:21267068
- Pdcd7: (TS23, RNA in situ) PMID:21267068
- Preb: (TS23, RNA in situ) PMID:21267068
- Acan: (TS22, RT-PCR) PMID:32220631
- Ephb6: (TS23, RNA in situ) PMID:21267068
- Gad1: (TS23, RNA in situ) PMID:21267068
- Dcn: (TS22, RT-PCR) PMID:32220631
- Usf1: (TS23, RNA in situ) PMID:21267068
- Dipk2a (divergent protein kinase domain 2A): (TS28, RNA in situ) PMID:18651652; (TS27, RNA in situ) PMID:18651652
- Nav2: (TS23, RNA in situ) PMID:21267068
- Dsc2: (TS23, RNA in situ) PMID:21267068
- Etv6: (TS23, RNA in situ) PMID:21267068
- Exosc7: (TS23, RNA in situ) PMID:21267068
- Itgav: (TS23, RNA in situ) PMID:21267068
- Ibsp: (TS27, RT-PCR) PMID:19320717; (TS25, RT-PCR) PMID:19320717
- Trappc4: (TS23, RNA in situ) PMID:21267068
- Bcan: (TS22, RT-PCR) PMID:32220631
- Nop2: (TS23, RNA in situ) PMID:21267068
- Has3: (TS23, RNA in situ) PMID:21267068
- Clca2: (TS23, RNA in situ) PMID:21267068
- Orc5: (TS23, RNA in situ) PMID:21267068
- Ssr4: (TS23, RNA in situ) PMID:21267068
- Gm3099: (TS23, RNA in situ) PMID:21267068
- Tent5a: (TS23, RT-PCR) PMID:19740458; (TS27, RT-PCR) PMID:19740458; 2 more
- Sfrp2: (TS22, RT-PCR) PMID:23531410
- Gdpd1: (TS23, RNA in situ) PMID:21267068
- Aimp2: (TS23, RNA in situ) PMID:21267068
- Firre (functional intergenic repeating RNA element): (TS23, RNA in situ) PMID:21267068
- Trim9: (TS23, RNA in situ) PMID:21267068
- Zfp599: (TS23, RNA in situ) PMID:21267068
- Bgn: (TS22, RT-PCR) PMID:32220631
- Gtf3c2: (TS23, RNA in situ) PMID:21267068
- Col18a1: (TS23, RNA in situ) PMID:21267068; (TS22, RT-PCR) PMID:32220631
- Bmp5: (TS22, RT-PCR) PMID:23531410
- Ifrd1: (TS23, RNA in situ) PMID:21267068
- S100a10: (TS23, RNA in situ) PMID:21267068
- Spry4: (TS23, RNA in situ) PMID:21267068
- Mrpl20: (TS23, RNA in situ) PMID:21267068
- Fgf1: (TS23, RNA in situ) PMID:21267068
- Perp: (TS21, RNA in situ) PMID:24865245; (TS22, RNA in situ) PMID:24865245
- Frzb: (TS23, RNA in situ) PMID:21267068
- Hspg2: (TS24, immunohistochemistry) PMID:30089653; (TS21, immunohistochemistry) PMID:30089653; 2 more
- Sdc4: (TS22, immunohistochemistry) PMID:42239665; (TS21, immunohistochemistry) PMID:42239665; 1 more
- Atg12: (TS28, RT-PCR) PMID:23052835; (TS22, RT-PCR) PMID:23052835
- Bnc2 (basonuclin zinc finger protein 2): (TS27, knock-in reporter) PMID:26923665
- Mpped1: (TS23, RNA in situ) PMID:21267068
- Pcolce2: (TS23, RNA in situ) PMID:21267068
- Rpl27: (TS27, RT-PCR) PMID:19320717; (TS25, RT-PCR) PMID:19320717
- Gbp6: (TS23, RNA in situ) PMID:21267068
- Fkbp1a: (TS23, RNA in situ) PMID:21267068
- Cenpo (centromere protein O): (TS23, RNA in situ) PMID:21267068
- Snx9: (TS23, RNA in situ) PMID:21267068
- Fam20b: (TS22, RT-PCR) PMID:32220631
- Panx3: (TS22, RT-PCR) PMID:36963497; (TS27, RT-PCR) PMID:36963497; 5 more
- Synj2 (synaptojanin 2): (TS23, RNA in situ) PMID:21267068
- C1qbp: (TS23, RNA in situ) PMID:21267068
- Cyp27b1: (TS27, western) PMID:19320717; (TS27, RT-PCR) PMID:19320717; 3 more
- Kif2c: (TS23, RNA in situ) PMID:21267068
- Spdl1: (TS23, RNA in situ) PMID:21267068
- Ptk2: (TS21, immunohistochemistry) PMID:42239665; (TS22, immunohistochemistry) PMID:42239665
- Ccna2: (TS27, immunohistochemistry) PMID:9074935; (TS25, immunohistochemistry) PMID:9074935
- Serp1: (TS23, RNA in situ) PMID:21267068
- F11r: (TS23, RNA in situ) PMID:21267068
- Krt5: (TS23, RNA in situ) PMID:21267068
- Acvr2b: (TS23, RNA in situ) PMID:21267068
- Rgs11: (TS23, RNA in situ) PMID:21267068
- Card10: (TS23, RNA in situ) PMID:21267068
- Ap1m2: (TS23, RNA in situ) PMID:21267068
- Thbd: (TS22, RT-PCR) PMID:32220631; (TS23, RNA in situ) PMID:21267068
- Ptgfr: (TS23, RNA in situ) PMID:21267068
- Edar (ectodysplasin-A receptor): (TS23, RNA in situ) PMID:21267068
- Crtac1: (TS23, RNA in situ) PMID:21267068
- Dspp: (TS22, RT-PCR) PMID:36963497; (TS23, RT-PCR) PMID:36963497; 6 more
- Igsf9: (TS23, RNA in situ) PMID:21267068
- Sostdc1: (TS22, RNA in situ) PMID:14623234; (TS22, RT-PCR) PMID:35114852
- Tspan6: (TS23, RNA in situ) PMID:21267068
- Flrt3: (TS23, RNA in situ) PMID:21267068
- Smad5: (TS23, RNA in situ) PMID:21267068
- Tmed3: (TS23, RNA in situ) PMID:21267068
- Emb: (TS23, RNA in situ) PMID:21267068
- Col1a2: (TS26, RNA in situ) PMID:1879336; (TS28, RNA in situ) PMID:1879336
- Wscd1: (TS23, RNA in situ) PMID:21267068
- Ihh: (TS22, RT-PCR) PMID:23531410
- Hmga2 (high mobility group AT-hook 2): (TS27, RT-PCR) PMID:19320717; (TS25, RT-PCR) PMID:19320717
- B4galnt1: (TS23, RNA in situ) PMID:21267068
- Creld2: (TS23, RNA in situ) PMID:21267068
- Tspear: (TS23, RNA in situ) PMID:21267068
- Dhcr24: (TS23, RNA in situ) PMID:21267068
- Prr15: (TS23, RNA in situ) PMID:21267068
- Slc38a7: (TS23, RNA in situ) PMID:21267068
- Wdr43: (TS23, RNA in situ) PMID:21267068
- Prkar1a: (TS22, RNA in situ) PMID:24755349; (TS21, RNA in situ) PMID:24755349; 1 more
- Myh14: (TS23, RNA in situ) PMID:21267068
- Hmox2: (TS23, RNA in situ) PMID:21267068
- Lhx6: (TS27, RNA in situ) PMID:10393337
- Myh2: (TS27, RT-PCR) PMID:19320717; (TS26, RT-PCR) PMID:19320717; 2 more
- Myh9: (TS23, RNA in situ) PMID:21267068
- Brd7: (TS26, RT-PCR) PMID:19320717; (TS28, RT-PCR) PMID:19320717; 2 more
- Trim25: (TS23, RNA in situ) PMID:21267068
- Hyal2: (TS26, immunohistochemistry) PMID:38490466; (TS27, immunohistochemistry) PMID:38490466
- Crabp2: (TS23, RNA in situ) PMID:21267068
- Dact2: (TS23, RNA in situ) PMID:21267068
- Krt12: (TS23, RNA in situ) PMID:21267068
- Prkcq: (TS22, RT-PCR) PMID:23531410
- Fabp5: (TS23, RNA in situ) PMID:21267068
- Cldn10 (claudin 10): (TS23, RNA in situ) PMID:21267068
- Clu: (TS25, RT-PCR) PMID:19320717; (TS27, RT-PCR) PMID:19320717
- Lratd2: (TS23, RNA in situ) PMID:21267068
- Slc34a1: (TS22, RT-PCR) PMID:28892649; (TS28, RT-PCR) PMID:28892649
- Cd44: (TS22, RT-PCR) PMID:32220631
- Pdxk (pyridoxal (pyridoxine, vitamin B6) kinase): (TS23, RNA in situ) PMID:21267068
- Dusp6: (TS23, RNA in situ) PMID:21267068; (TS21, RNA in situ) PMID:11960712
- Serinc5: (TS23, RNA in situ) PMID:21267068
- Trrap: (TS23, RNA in situ) PMID:21267068
- Zfp462: (TS23, RNA in situ) PMID:21267068
- St14: (TS23, RNA in situ) PMID:21267068
- Becn1: (TS26, western) PMID:23793984; (TS27, western) PMID:23793984; 4 more
- Pald1: (TS23, RNA in situ) PMID:21267068
- Rgs3: (TS27, RT-PCR) PMID:19320717; (TS25, RT-PCR) PMID:19320717
- Nedd9 (neural precursor cell expressed, developmentally down-regulated gene 9): (TS23, RNA in situ) PMID:21267068
- Ppp2r1b: (TS23, RNA in situ) PMID:21267068
- Syncrip (synaptotagmin binding, cytoplasmic RNA interacting protein): (TS23, RNA in situ) PMID:21267068
- Nupr1: (TS23, RNA in situ) PMID:21267068
- Rgs5: (TS23, RNA in situ) PMID:21267068
- Mir20a: (TS28, RT-PCR) PMID:21660949; (TS27, RT-PCR) PMID:21660949; 1 more
- Smc4: (TS23, RNA in situ) PMID:21267068
- Tgfb2: (TS26, immunohistochemistry) PMID:19109099; (TS27, immunohistochemistry) PMID:19109099
- Trp63: (TS23, RNA in situ) PMID:21267068
- Mir92-1: (TS28, RT-PCR) PMID:21660949; (TS27, RT-PCR) PMID:21660949; 1 more
- Syn1: (TS23, RNA in situ) PMID:21267068
- Ccn2: (TS24, RT-PCR) PMID:33984529; (TS23, RNA in situ) PMID:21267068; 3 more
- 1810055G02Rik: (TS23, RNA in situ) PMID:21267068
- Specc1 (sperm antigen with calponin homology and coiled-coil domains 1): (TS23, RNA in situ) PMID:21267068
- Fat2: (TS23, RNA in situ) PMID:21267068
- Hsp90aa1: (TS23, RNA in situ) PMID:21267068

Further genes annotated to more specific terms (171):
Csf2, Rgs8, Lama2, Pcna, Tfap2a, Smoc1, Etv5, Cnbp, Lsm4, Cldn1, Cd34, Foxc1, Pax9, Taf10, Frem1, Nid2, Ntn1, Lamb3, Cdkn2b, Col4a5, Fgf3, Ptprc, Set, Pcdhga12, Cd68,
Mir23b, Traf2, Csf3, Mir16-1, Satb2, Hsp90ab1, Msx1, Prune2, Dlx1, Lhx8, Hhip, Mcam, Sema3b, Rps10, Mir21a, Nid1, Dlx2, Mdk, Cldn11, Ngf, Pianp, Mir205, Dact3, Snai1, Sulf1,
Nucleolin, Cdh3, Dlx4, Mir31, Slc2a2, Ly6c1, Bmpr1b, Mir875, Mmp9, Mir143, Casp12, Epas1, Lamc1, mt-Atp6, Pdgfra, Itgb5, Bglap2, Rpl21, Gja5, Alcam, Ncam1, Traf6, Cdk4, Lama3, Dsg1a,
Ehmt2, Dlx5, Hey2, Lamb2, Csf1, Zfp36l1, Pa2g4, Mcm5, Rab23, Col14a1, Traf3, Vwc2, Gdnf, Hspa8, Pecam1, Mir24-1, Cpne7, Cdh1, Fn1, Cdc50b, Bmpr1a, Fgf10, Btrc, Nanog, Npnt,
Col4a1, Mxi1, Mcm2, Dlx6, Rps6ka2, Slc26a2, Nes, Crabp1, Tmsb10, Tbx2, Bglap, Casp3, Cldn4, Fubp1, Foxb1, Pitx3, Rbp1, Rell2, Col4a6, Ntn4, Vwa1, Reln, Nt5e, Creb3l1, Grem1,
Papln, Mki67, Hif1a, Prrx1, Dnaja1, Barx1, Hnrnpab, Gtf2ird2, Egfl6, Zeb1, Myc, Mcm7, Mir16-2, Ptch2, Tmsb4x, Hoxc12, Eda, Fli1, Emx2, Ly6a, Hnrnpr, Mid1, Vsnl1, Sema3a, Spp1,
Runx3, Mir24-2, Nog, Thy1, Apcdd1, Eaf2, Traf1, Mir145a, Ybx3, Col12a1, Adgre1, Lamc3, Brd9, Col4a2, Hoxb6, Mir214, Cldn6, Traf4, Rps6ka6, Pdgfrb, Egfr
